N-ETHYLMALEIMIDE
Homo sapiens, DGIdb

Targets (5):
- ANXA2 (annexin A2): DTC
- EHMT2 (euchromatic histone lysine methyltransferase 2): DTC
- GMNN (geminin DNA replication inhibitor): DTC
- SENP2 (SUMO specific peptidase 2): DTC
- THPO (thrombopoietin): DTC
